Gene set: GOBP_ANTIGEN_PROCESSING_AND_PRESENTATION
Species: Mus musculus
Database: MSigDB 2026.2.Mm, GO biological process
Description: antigen processing and presentation
Exact source: GO:0019882

Members (119):
Abcc1 Ap3b1 Ap3d1 Arl8b Atg5 Azgp1 B2m Bag6 Calr Ccl19 Ccl21a Ccr7 Cd1d1 Cd68 Cd74 Clec4a1 Clec4a2 Clec4a3 Clec4a4 Clec4b2 Cst7 Ctse Ctsl Ctss Erap1
Ext1 Fam3d Fcer1g Fcer2a Fcgr1 Fcgr2b Fcgr3 Fcgr4 Fgl2 Flt3 Gba1 Get3 H2-Aa H2-Ab1 H2-D1 H2-DMa H2-DMb1 H2-DMb2 H2-Ea H2-Eb1 H2-Eb2 H2-K1 H2-M1 H2-M10.1 H2-M11
H2-M2 H2-M3 H2-M9 H2-Oa H2-Ob H2-Q1 H2-Q10 H2-Q2 H2-Q6 H2-Q7 H2-T23 H2-T24 H2-T3 H60b H60c Hfe Icam1 Ide Ifi30 Ifng Ighe Ighm Kdm5d Lgmn Marchf1
Marchf8 Mfsd6 Mpeg1 Mr1 Nod1 Nod2 Pdia3 Pikfyve Psap Psmb8 Psmb9 Psme1 Psme2 Pycard Rab10 Rab27a Rab32 Rab33a Rab34 Rab35 Rab3b Rab3c Rab4a Rab5b Rab8b
Raet1d Raet1e Relb Rftn1 Slc11a1 Tap1 Tap2 Tapbp Tapbpl Thbs1 Traf6 Trem2 Treml4 Trex1 Unc93b1 Was Washc1 Wdfy4 Ythdf1
